GO term: xylan 1,4-beta-xylosidase activity
Species: Macaca mulatta
Database: Gene Ontology annotations
Description: Catalysis of the hydrolysis of (1->4)-beta-D-xylans so as to remove successive D-xylose residues from the non-reducing termini.
Identifier: GO:0009044
Parent terms: is a xylanase activity
Aspect: molecular function
Evidence codes: IEA electronic annotation

Genes annotated directly (1):
- IDUA (alpha-L-iduronidase): enables, IEA
